Disease: common variable immunodeficiency 13
Species: Xenopus laevis
Database: Alliance of Genome Resources disease annotations
Description: A common variable immunodeficiency that is characterized by recurrent bacterial infections, mainly affecting the respiratory tract, and associated with hypogammaglobulinemia and decreased numbers of B cells and that has material basis in heterozygous mutation in the IKZF1 gene on chromosome 7p12.
Identifier: DOID:0081155
Synonyms: CVID13; IKZF1-RELATED CONDITION; IKZF1-RELATED DISORDERS; PANCYTOPENIA DUE TO IKZF1 MUTATIONS
Parent terms: is a autosomal dominant disease; is a common variable immunodeficiency
Evidence codes: IEA electronic annotation

Associated genes (2):
- ikzf1.L (IKAROS family zinc finger 1 L homeolog): implicated via orthology, IEA based on IKZF1 (Hsa)
- ikzf1.S (IKAROS family zinc finger 1 S homeolog): implicated via orthology, IEA based on IKZF1 (Hsa)
